Organism: Saccharomyces cerevisiae S288C
Source: Gene Ontology annotations
Aspect: molecular function
Evidence codes: ISS sequence or structural similarity

Genes annotated directly (1):
- AIF1 (Aif1p): enables, ISS PMID:15381687

Further genes annotated to more specific terms (7):
LOT6, NDE1, NDE2, NDI1, PST2, YCP4, ZTA1

GO term: oxidoreductase activity, acting on NAD(P)H, quinone or similar compound as acceptor
Catalysis of an oxidation-reduction (redox) reaction in which NADH or NADPH acts as a hydrogen or electron donor and reduces a quinone or a similar acceptor molecule.
Identifier: GO:0016655
Parent terms: is a oxidoreductase activity, acting on NAD(P)H
Child terms with annotated genes: NAD(P)H dehydrogenase (quinone) activity (6); quinone reductase (NADPH) activity (1)
